EBF4 (EBF transcription factor 4)
Homo sapiens, ChEA3 tissue library, muscle

Content: genes co-expressed with the factor in samples of this tissue

Co-expressed genes (300):
SHC2, LAMC3, IGLON5, JPH3, COL4A6, DKKL1, LRRC4B, CDC42BPG, PI4KAP2, ADGRL1, SLC22A17, PLPPR3, B4GALNT4, ITM2C, C20orf96, CPXM1, COL4A5, LRRC75B, LRRC3, CELSR3, DSG2, SMO, PCSK4, GNG8, PGGHG,
EFNB3, DSC2, CERS4, NINL, PLD3, SYNGAP1, FREM1, CPSF1, ETNK2, EFNA2, GABBR1, PHF21B, AL049829.1, PHC1, MATCAP1, VANGL2, SYCE1L, SPINT2, TMEFF1, PCDHA2, SEZ6L2, FOXP4, MMP23A, EPOR, ZNF467,
CIB2, KIAA0319, CRISPLD1, LINGO1, ELFN1, PCDHB15, CRABP2, PCED1A, LLGL1, KCNQ2, TMEM132E, PBX2, USP11, KIFC2, KLHDC8A, NME4, DCST2, LIMD2, MDK, PPIC, CDH24, TMEM179, MMP23B, BIK, WHRN,
AP1G2, BRSK1, CA11, MGAT3, DPP10, ROBO2, FGD1, AGER, ARHGAP33, CTSV, MST1, VSIG10L, LMTK3, ISYNA1, ADGRB2, NT5DC2, HSD17B14, GPC3, SULT4A1, ASIC1, TMEM141, KIF26A, TUB, PAQR6, SOX12,
MERTK, SEPTIN3, LPAR2, ZSCAN1, SMIM10L2A, PSD, APP, MPP2, DMRTC1B, ENTREP2, CLSTN3, OPRL1, HAPLN4, PCDHGB6, KLHL4, RHPN1, MACROH2A2, SREBF2, KCTD15, UNC5C, MEIS3P2, TSPAN6, TDRP, GGT1, RAC3,
MTA1, PCYOX1L, CRTAC1, SALL2, DUSP15, PCDHB10, COL23A1, DLG4, CFAP77, PCDHB2, CSPG5, TSPAN18, RHBDL1, AMH, TUSC3, RHOT2, MEIS3, CMTM3, LEF1, LMNTD2, QPRT, NIPSNAP1, PODXL2, FXYD6, IGSF3,
NPY, LRCH2, DCHS1, GUCA1A, PI4KAP1, FAM163B, CHKB, SP6, PABIR2, IFT27, CAMSAP3, KNDC1, CLGN, NISCH, EVL, SMIM1, PCDHAC2, ZCCHC3, BEX4, LRFN1, WDR86, TMEM221, SPINDOC, CLTRN, NUDT10,
DIPK1B, SSPOP, PTH1R, PACS1, COLEC11, GRIN2D, BSG, ZIC3, HCN3, HIC2, LSR, CASKIN1, NID2, SEPTIN6, HMGCLL1, STRA6, C2CD4C, GDI1, SDK1, CBX2, SLC26A11, RNF44, NR5A1, FIGNL2, COQ8B,
WDR6, NUP62CL, IGF2BP1, MARCKSL1, DOC2GP, NOL4L, LGI2, PLCG1, PGAP6, SPPL2B, TEAD3, GOLGA2P7, EMID1, TUBG2, HAND2, PCDHA11, TLE6, TEAD2, BCRP3, RHBDD2, DMRTC1, CCDC183, FGFR2, RPS6KA1, ANGPTL6,
PAXX, BAMBI, MDFI, SLC8A2, AQP10, ZC4H2, RTL5, BRSK2, ADAMTS13, DVL2, KCNIP4, ZNF711, ASTN1, SULF2, ATXN2L, PCSK1N, PRKCZ, HNRNPA0, ZMYM3, ATP6V1G2, ICAM5, NRG3, STK35, NHSL3, B4GALT6,
SLC36A4, CNPY3, ABCG4, CIMAP3, CNIH2, OGDHL, DTX3, METTL24, DLG3, LLNLF-173C4.2, TMEM9, RP11-350D17.3, SEMA4B, NLGN2, IGDCC3, PIGQ, NYNRIN, GRIN3B, MST1P2, SCAMP5, CYTH2, UNC119, PDZD4, B4GAT1, ADGRA2,
PI4KA, EPHB2, NRTN, SLC27A3, WASF1, MACROH2A1, ROR2, PCGF2, PURG, SPTBN2, TTYH3, SEMA4G, PNCK, CHTF18, MTCH1, GPSM3, EVX2, TAF1C, HOOK1, AKAP17A, CNTN4, ZBTB12, TMEM198, PNKD, CRB2
